GO term: P-body
Species: Gallus gallus
Database: Gene Ontology annotations
Description: A focus in the cytoplasm where mRNAs may become inactivated by decapping or some other mechanism. Protein and RNA localized to these foci are involved in mRNA degradation, nonsense-mediated mRNA decay (NMD), translational repression, and RNA-mediated gene silencing.
Identifier: GO:0000932
Synonyms: cytoplasmic mRNA processing body; P body
Parent terms: is a cytoplasmic ribonucleoprotein granule
Aspect: cellular component
Evidence codes: IBA biological aspect of ancestor; IEA electronic annotation; ISS sequence or structural similarity

Genes annotated directly (4):
- TRIM71 (tripartite motif containing 71): is active in, IBA | located in, ISS; IEA
- DDX6 (DEAD-box helicase 6): is active in, IBA | located in, IEA; ISS
- PUM1 (pumilio RNA binding family member 1): located in, ISS; IEA
- PNRC2 (proline rich nuclear receptor coactivator 2): is active in, IBA | located in, ISS; IEA

Genes annotated directly: is active in, IBA | located in, IEA (16):
CNOT1, CNOT7, CNOT9, DCP1A, DCP2, DIS3L2, EDC3, EDC4, LIMD1, LSM1, LSM14A, PAN2, PATL1, PATL2, TNRC6A, WTIP

Genes annotated directly: located in, IEA (24):
- AGO1 (argonaute 1, RISC catalytic component)
- AGO2 (argonaute 2, RISC catalytic component)
- AGO3 (argonaute 3, RISC catalytic component)
- AGO4 (argonaute 4, RISC catalytic component)
- BTBD1 (BTB domain containing 1)
- C9orf72 (C9orf72-SMCR8 complex subunit homolog)
- CSDE1 (cold shock domain containing E1)
- EIF4E2 (eukaryotic translation initiation factor 4E family member 2)
- EIF4ENIF1 (eukaryotic translation initiation factor 4E nuclear import factor 1)
- GARRE1 (granule associated Rac and RHOG effector 1)
- IGF2BP2 (insulin like growth factor 2 mRNA binding protein 2)
- MEX3A (mex-3 RNA binding family member A)
- MEX3B (mex-3 homolog B (C. elegans))
- NOCT (nocturnin)
- PAN3 (poly(A) specific ribonuclease subunit PAN3)
- PSMA2 (proteasome subunit alpha 2)
- PTBP1 (polypyrimidine tract binding protein 1)
- RC3H1 (ring finger and CCCH-type domains 1)
- RC3H2 (ring finger and CCCH-type domains 2)
- YBX1 (Y-box binding protein 1)
- YTHDF2 (YTH domain family, member 2)
- YTHDF3 (YTH N6-methyladenosine RNA binding protein 3)
- ZC3H12A (zinc finger CCCH-type containing 12A)
- ZC3H12D (zinc finger CCCH-type containing 12D)

Genes annotated directly: is active in, IBA (10):
- TNRC6C (trinucleotide repeat containing 6C)
- DCP1B (decapping mRNA 1B)
- DCPS (decapping enzyme, scavenger)
- LSM3 (LSM3 homolog, U6 small nuclear RNA and mRNA degradation associated)
- CNOT8 (CCR4-NOT transcription complex subunit 8)
- LSM6 (LSM6 homolog, U6 small nuclear RNA and mRNA degradation associated)
- AICDA (activation induced cytidine deaminase)
- LSM4 (LSM4 homolog, U6 small nuclear RNA and mRNA degradation associated)
- SAMD4A (sterile alpha motif domain containing 4A)
- A0A8V0YHR3

Genes annotated directly: located in, IEA; ISS (4):
LIN28A, IGF2BP3, IGF2BP1, MOV10
